Organism: Mus musculus
Source: CellMarker 2.0
Tissue: Polyp
Condition: normal

Marker genes (2):
- Pdgfrb (platelet derived growth factor receptor, beta polypeptide): experiment (PMID 31470007)
- Rgs5 (regulator of G-protein signaling 5): experiment (PMID 31470007)

Cell type: Pericyte, Polyp
Cell Ontology: CL:0000669
Papers: Interleukin 1 beta and Matrix Metallopeptidase 3 Contribute to Development of Epidermal Growth Factor Receptor-Dependent Serrated Polyps in Mouse Cecum. Gastroenterology 2019 (PMID 31470007)
